# chemotaxis

Organism: Canis lupus familiaris
Source: Gene Ontology annotations
Aspect: biological process
Evidence codes: IBA biological aspect of ancestor; IEA electronic annotation; ISS sequence or structural similarity

The directed movement of a motile cell or organism, or the directed growth of a cell guided by a specific chemical concentration gradient. Movement may be towards a higher concentration (positive chemotaxis) or towards a lower concentration (negative chemotaxis).

Genes annotated directly (3):
- CCL3 (chemokine (C-C motif) ligand 3): involved in, ISS
- CMKLR1 (chemerin chemokine-like receptor 1): involved in, IBA; IEA
- CXCL10 (C-X-C motif chemokine ligand 10): involved in, IEA; ISS

Genes annotated directly: involved in, IBA (4):
- RAC3 (Rac family small GTPase 3)
- RAC2 (Rac family small GTPase 2)
- FES (FES proto-oncogene, tyrosine kinase)
- FER (FER tyrosine kinase)

Genes annotated directly: involved in, IEA (39):
- CXCL8 (C-X-C motif chemokine ligand 8)
- KIT (KIT proto-oncogene, receptor tyrosine kinase)
- CXCR5 (C-X-C motif chemokine receptor 5)
- CCR7 (C-C motif chemokine receptor 7)
- CCR1 (chemokine (C-C motif) receptor 1)
- CCR6 (C-C motif chemokine receptor 6)
- ACKR3 (atypical chemokine receptor 3)
- CXCR3 (C-X-C motif chemokine receptor 3)
- LOC106557449 (alveolar macrophage chemotactic factor-like)
- CXCR2 (C-X-C motif chemokine receptor 2)
- CCL19 (C-C motif chemokine ligand 19)
- CXCL12 (C-X-C motif chemokine ligand 12)
- CXCL16 (C-X-C motif chemokine ligand 16)
- CCR3 (C-C motif chemokine receptor 3)
- XCR1 (X-C motif chemokine receptor 1)
- C5AR1 (complement C5a receptor 1)
- A0A8I3SA57
- CXCR4 (C-X-C motif chemokine receptor 4)
- OR10J5 (olfactory receptor 10J5)
- CCR2 (C-C motif chemokine receptor 2)
- CCR9 (C-C motif chemokine receptor 9)
- CCL1 (C-C motif chemokine ligand 1)
- CXCL11 (C-X-C motif chemokine ligand 11)
- CCR5 (C-C motif chemokine receptor 5)
- PTGDR2 (prostaglandin D2 receptor 2)
- CX3CR1 (C-X3-C motif chemokine receptor 1)
- CCL20 (C-C motif chemokine ligand 20)
- C5AR2 (complement C5a receptor 2)
- ACKR4 (atypical chemokine receptor 4)
- CCRL2 (C-C motif chemokine receptor like 2)
- A0A8I3MUT0
- CXCL13 (C-X-C motif chemokine ligand 13)
- PTAFR (platelet activating factor receptor)
- CCR4 (C-C motif chemokine receptor 4)
- CXCR6 (C-X-C motif chemokine receptor 6)
- CCR10 (C-C motif chemokine receptor 10)
- C3AR1 (complement C3a receptor 1)
- PPBP (pro-platelet basic protein (chemokine (C-X-C motif) ligand 7))
- S1PR1 (sphingosine-1-phosphate receptor 1)

Further genes annotated to more specific terms (144):
PDGFRA, MIF, CCL4, RHOG, CXCL14, SEMA4C, EPHA2, LOC119879418, SEMA3D, CCL28, CORO1C, CORO1A, BIN2, NTN1, TAFA4, CKLF, NRG3, SEMA5B, PLCB2, EGR3, HGF, NRG1, LPAR1, SRP54, APOA1,
NTF3, CCL22, GAS6, CCL21, SEMA3G, HSD3B7, PTPRO, FLRT2, SEMA3C, CCL13, S100A9, FLRT3, PLEC, GNA14, SEMA3B, DOCK4, ARHGEF16, CCL26, LGALS3, SLC12A2, FLT1, VEGFD, A0A8I3S2K6, LOC111093726, ARRB2,
DEFB109B, HMGB2, CCL23, SEMA4B, SEMA3F, ANXA1, CCL2, SLIT2, SCG2, CCL25, PDGFB, ADGRE2, ITGAV, GBF1, PGF, DEFB4A, FFAR2, IL16, MET, SEMA6C, BDKRB1, EPHB1, RAB13, RAC1, CXADR,
SEMA4D, LOC119881359, CBD103, PDGFRB, CCL16, SEMA3E, TREM1, SEMA4G, CMTM1, PRKCD, SEMA3A, HOXB9, LOC480601, BDKRB2, CCL8, ITGB2, SEMA6A, GPR183, EPHA7, PLXNA3, SLIT3, SEMA7A, DEFB110, SEMA4F, SEMA5A,
A0A8I3S210, AGTR1, WNT5A, MSMP, CXCL17, FGF10, IGFALS, PTPRJ, SYK, DEFB114, SEMA4A, FCER1G, CCL14, ALOX5, ANGPT1, LEF1, SEMA6B, CCL24, VEGFB, EDNRB, AGTR2, A0A8I3N5L4, VEGFC, GPR25, SLIT1,
ELMO3, CTSG, CCL17, RXFP3, SLAMF8, PLXNA4, PIP5K1A, CCL7, JAML, SEMA6D, BMP4, HBEGF, CCL5, GPR15LG, COLEC10, VEGFA, ALKBH1, CX3CL1, PIKFYVE

Identifier: GO:0006935
Synonyms: taxis in response to chemical stimulus
Parent terms: is a taxis; part of response to chemical
Child terms with annotated genes: positive chemotaxis (31); negative chemotaxis (35); cell chemotaxis (129)
